Relations of Homo sapiens SMIM10L2B in curated interaction databases, through Pathway Commons

SMIM10L2B interacts with DDX39A (BioGRID) [PMID 32393512]; VIRMA (BioGRID) [PMID 29507755].